# 15695585-Table3

Organism: Homo sapiens
Source: Enrichr library GeneSigDB
Set type: gene signatures transcribed from tables of published papers
Resource: https://pubmed.ncbi.nlm.nih.gov/22110038/

Genes (10):
- BIN1 (bridging integrator 1)
- CCL9
- CNN3 (calponin 3)
- HDC (histidine decarboxylase)
- LGALS3 (galectin 3)
- MKI67 (marker of proliferation Ki-67)
- PTPRO (protein tyrosine phosphatase receptor type O)
- SATB1 (SATB homeobox 1)
- SELL (selectin L)
- SULT4A1 (sulfotransferase family 4A member 1)

Study: PMID:15695585
